Disease: Oxidative Phosphorylation Deficiencies
Species: Homo sapiens
Database: DisGeNET, all sources
UMLS: C0949856
Class: Disease or Syndrome

Score 0.3 or more (9):
POLG, MPV17, NOS2, SCO1, SOD2, NOL3, FOXRED1, NUBPL, MGME1

Score below 0.1, mostly text-mined (9):
- GFM1 (G elongation factor mitochondrial 1)
- ATP5F1D (ATP synthase F1 subunit delta)
- MECP2 (methyl-CpG binding protein 2)
- NDUFA1 (NADH:ubiquinone oxidoreductase subunit A1)
- AIFM1 (apoptosis inducing factor mitochondria associated 1)
- MTO1 (mitochondrial tRNA translation optimization 1)
- PTCD3 (pentatricopeptide repeat domain 3)
- PNPT1 (polyribonucleotide nucleotidyltransferase 1)
- MTFMT (mitochondrial methionyl-tRNA formyltransferase)
